ZBTB7C
Homo sapiens, Harmonizome dataset Pathway Commons Protein-Protein Interactions

zinc finger and BTB domain containing 7C.  (NCBI Entrez Gene Database, 201501)

Link: http://www.ncbi.nlm.nih.gov/gene/201501
Set type: interacting protein
Association: protein-protein associations from low-throughput or high-throughput protein-protein interaction data
Measurement: association by data aggregation

Genes (500):
AP1B1, SNRPA, NUDC, ARHGEF2, CCT3, BUB3, RFC4, NUP93, RBBP7, PARVB, DDX42, EHD4, MYO15B, DNAJA1, NFKB2, PPFIA1, ERCC6L, TRIM21, BUB1B, PDLIM7, YEATS4, BRD4, MSH6, SMARCC2, FEN1,
EFTUD2, NIBAN2, DYNC1LI2, MDN1, HSPB1, DDX3X, TMPO, TUBB4B, SNRNP200, HNRNPF, FUS, KIF4A, PARP1, CCT4, UPF1, SFPQ, CAPZA1, DOCK5, EIF5B, RTCB, TMOD3, EIF3I, HNRNPM, IPO5, FHOD1,
WDR18, NRG1, SEC24C, TSG101, TUBG1, HAUS7, DDX47, HIP1R, PFKM, PTBP3, SPTAN1, MRE11, RPLP0, PNN, CDC23, CTNND1, ELF2, HSPA6, ACTR1A, KIF2C, DDX6, EXOC2, RBMX, SHC1, MED12L,
HNRNPU, NCAPD2, COPB2, IPO9, CHEK1, MVP, SUPT16H, DCTN2, ACTB, VPS51, SMC4, PSMD11, RBM45, LRRC1, MAD1L1, SRSF7, GATAD2A, PUM1, USP39, CHD8, NACC1, TWF1, ORC3, COPS5, DYNC1LI1,
MARK2, DDX39B, TUBB, SNRPD1, SNRPA1, PFKP, KNL1, CPSF3, RBM4, DDX5, EIF4A1, MTA3, SENP3, NAT10, SEC23A, CLASP1, MTREX, POLR3E, SRP68, RPS13, EPPK1, SMN2, SNW1, CDC5L, ORC2,
DOCK8, EXOC4, ENAH, UBL4A, PSMD2, VPS33B, CCT8, DDX39A, COPG2, BUB1, GNB3, SRSF4, HUWE1, PRPF8, UPF2, CPSF2, PSMC4, SFI1, UBN1, IQGAP1, PCNT, IPO7, TNPO1, SMARCC1, MSH2,
KHDRBS1, PSMC5, UCHL5, TRIP13, SRRM1, SCAF8, SNX2, NONO, TARDBP, RFC2, CCT7, HIC2, UBE2M, SMCHD1, BRD7, UBE2N, RXRB, NUDT21, EIF4A2, SRP72, PSTPIP2, SEPTIN9, ELAVL1, SNRNP70, MATR3,
MAGEE2, HDLBP, TRRAP, NPM1, U2SURP, EHMT1, FASN, GTF3C5, NUF2, GTF3C2, DNM1L, ARFIP1, RAD18, GMPS, EEF1A1, CSE1L, BAZ1A, SF3B2, CCT5, RACGAP1, INTS3, ETV6, YWHAE, ANAPC2, ABCF3,
MED16, RANGAP1, LRWD1, TBL1XR1, CTNNA1, HNRNPK, HDAC2, HSP90AA1, EIF3G, ILF2, CDC27, PRCC, FAF1, PSMC1, TRIM28, PKN2, PCBP2, DMAP1, XPO5, EWSR1, CNOT12, SF3B1, SMC1A, MELK, SMARCB1,
CUL1, PSMC2, SNX12, PSMD13, SETX, HSPA5, ARCN1, SSUH2, HDAC1, ADNP, NCOR1, DTYMK, PSMD3, TLN1, DDX19B, STAB1, TRUB1, GEMIN6, RBBP5, TLN2, MPP2, PPP1CA, NUP107, GCN1, COPB1,
ACTL6A, SNRNP40, PLK1, SMARCA5, RPS6KA4, ECT2, WDR33, KIF21A, CDKN2AIP, NDC80, FANCI, OXSR1, PTBP1, UBA5, DNM2, GOLGB1, GSDME, RIF1, CAPG, ERCC1, CDC20, GULP1, LENG9, PPP2R1A, VIM,
ETF1, EPS8L2, USP10, HBS1L, SMC2, MAP2K4, NSUN5, SPTBN1, SMC3, SIN3A, EPB41L3, HNRNPA2B1, TRMT1L, GTF2I, AURKB, TANC2, ZNF638, BRD2, ZC3HC1, CSTF3, SREBF1, DDX17, GNAS, XRN2, UNC45A,
RUVBL1, WRNIP1, GPS2, DYNC1H1, ELP1, COPA, U2AF1, RBM7, TPX2, EIF2D, INTS8, PICALM, EIF2S3, PRPF3, LIMS1, RFC3, BCLAF1, RFX5, SF3A1, EXOC5, CHERP, CNOT3, MTA2, LRRC40, NF1,
TUBGCP3, ANLN, KIF11, RPL31, KANSL1, SYMPK, CLINT1, PHGDH, LAS1L, SPEN, GAPDH, STK24, EXOC7, CNOT10, HSPA8, PSMC6, RCOR1, MED4, ITPK1, ANXA7, PLEC, SCYL2, PTBP2, PRPF6, ERAL1,
SREK1, HNRNPH1, NUP155, EHD1, RPS6KB2, FANCD2, ANAPC1, INTS6, EDC4, TUBGCP4, HSPD1, PRKDC, EXOSC10, GEMIN4, ACTR2, PCBP1, STAT3, PPM1D, LMNA, NELFB, RNF130, DIDO1, DIAPH1, EIF3B, TUBA4A,
HELLS, ABCF1, SMARCD1, SHROOM3, BID, MAP2K7, RPL24, MYBBP1A, DEPDC7, FERMT1, RAD50, PAK4, BZW1, MYH9, GTPBP1, CDC73, CARD10, RAVER1, RFX1, RFC5, SMARCE1, MED12, AKAP8, RBBP4, CDC16,
MACF1, POLD1, HLTF, SNRPE, CWC15, PSMC3, HSP90AB1, CCT2, USP24, TPR, BTAF1, PELO, PARVA, U2AF2, SF3B3, COPG1, RALY, MAP7, CPSF7, SNRPD3, RNF17, CCNB1, HNRNPC, RPL13, NSF,
BRD8, PRPF19, KDM1A, BCAS2, AHNAK, KPNA2, CNOT1, NCAPH, ARID1A, DRG1, RNF32-DT, DDX19A, PLRG1, TAF5L, TCP1, TUBGCP2, PSMD1, USO1, ROCK2, SF3A3, UMPS, SRSF1, NBN, YLPM1, RANBP2,
TRAP1, SNAPC4, TNFAIP2, SUGT1, SCRIB, CCT6A, DSP, UBE2S, HSP90B1, ARGLU1, NIPBL, SART1, STAG2, THRAP3, HIRA, AFG2A, TIAL1, CKAP5, EIF4G2, RBM39, PRP4K, TAF15, INTS1, EIF2B4, ANXA11,
VPS33A, RUVBL2, KPNB1, ARHGEF1, SMARCAD1, CDK9, DDX41, SF3A2, CHD1L, RBM17, POLR3D, SUMO1, ANAPC7, RPL22, DDB1, PSMD12, HSPA12A, SRP54, THAP1, LMO7, SEH1L, TUBA1C, POLR1C, VPS36, EIF4A3
